Gene set: GTEx Uterus 20-29 vs 30-39
Species: Homo sapiens
Database: Enrichr library GTEx Aging Signatures 2021
Set type: genes differentially expressed between older and younger samples
Resource: https://gtexportal.org/

Up-regulated or higher (250):
MTCO1P53 CXCL6 DMBT1 OR2L13 MMP10 HAS2 GNL2P1 RXFP2 SPMIP5 TMEFF2 LOC100129573 LEMD1 ZBBX TNFSF15 CIMIP5 RPL7AP22 LMO3 TAC1 LINC01340 C10orf67 GP2 LOC441907 PNLIP LINC01844 SYT16
CYP26C1 OTX1 SPAG17 HLA-DQA2 LOC344967 LINC01107 CPA6 MS4A1 LINC02899 CAMP RPS3AP37 ALPK2 ZPBP HHATL-AS1 LINC01988 EIF3KP1 NPPC MAGEA12 TREML1 MTCO2P22 LINC01018 PKIA CPA2 ELOA2 TDRD1
CXCR2 AQP9 RIBC2 OR8T1P ACBD7 TBC1D3B HBD ZFHX4-AS1 RPS16P1 PLEKHB1 CHI3L1 CELA3B XIRP2 PI3 AQP7P2 CTRB1 RPL36AP32 RLN2 LRP8-DT MYH13 RPL17P24 OR6L2P BMS1P10 TERB1 RNU2-51P
IL36RN CA3 RPL7P19 CKM LINC01806 NXF3 ROCK1P1 MCEMP1 SLC13A5 LOC105373352 LINC01638 CPNE9 CST6 MTND1P23 EYA4 RNF182 TUBAL3 PSMB3P1 PNLIPRP1 CELA2A ARHGAP36 PURPL PPP1R3A MYBPC2 TMEM40
DMKN KCNH7 SLC6A11 GPR15 TENM2 LINC01134 CTRB2 KIF19 PNLIPRP2 KRT18P57 APOA1-AS GMNC RN7SL118P APOC1 RPS15P7 OR2A20P CHI3L2 IZUMO1R AIRN FABP7 VGF KRT18P60 ERICH3 NTNG1 SNORA20
GATA4 SLC6A15 CYP21A1P TCEAL6 PKIA-AS1 SLC12A1 NDST4 CCL20 GNRHR TLX1 LMOD2 ADAMTS16 ADGRF4 XG AMY2A LINC01291 FPR2 RPL7P12 NDUFAF2P1 FBXO2 CHIT1 KRT85 CCL13 TPTE2 REG1A
MARCO EEF1A1P31 ZNF560 CDKL2 REG1B TTK FGFBP2 PTCHD4 LOC645485 CLPS CCR3 CELA3A ANKRD1 MYF6 TUBB8P7 MAPK8IP1P1 WFDC21P CHL1-AS2 OPRD1 SHOX2 PRSS2 NRAP GJD4 COL18A1-AS1 CPLX2
CTAGE8 ROR1-AS1 PCDH10-DT LINC00189 DKK4 XKR4 LOC105373958 GPR12 MTCO1P22 HMGB1P19 S100A12 FCN1 CCDC13-AS2 TACSTD2 KCNQ2 HCG22 RPL5P5 AWAT1 COL6A5 SEPTIN7P11 ESRRG KLK12 CCL7 LINC02274 LOC105372412
IL6-AS1 CCL24 ST6GAL2 LINC02749 GSTM1 LOC101929124 TDRD12 FTH1P22 PCDH11X LINC01504 XIRP1 VEPH1 LINC00892 PRSS1 OR2A1 RPL5P22 LINC02805 MYL1 CLDN6 CPA1 NPIPB15 PKIB ABCA9-AS1 SYT4 TMEM74
BEX5 LOC100131939 GLB1L3 KCNH5 TREM1 RPL7P52 VWA3B RPL7AP5 DMRT2 S100A7 SLC7A14 LMO7DN LOC102724908 BPIFB1 LINC01616 CLVS2 CLGN ADAMTS16-DT MED28P3 SPMAP2L TERLR1 LINC02915 NPHS1 HLA-DRB6 CPB1

Down-regulated or lower (250):
A4GNT, AADAC, AADACP1, ABCA13, ACAN, ACTL7A, ACTRT2, ADAD2, ADAMTS15, AKAP14, ALDH3B2, ALX4, ANKRD18A, AP1M2P1, APOC3, AQP8, ARL5C, ASIC2, AVPR1B, BMPR1B-DT, C10orf62, C12orf71, C19orf81, C3orf22, C4BPA,
CAMK2N2, CATSPERZ, CBLC, CCDC54, CCL21, CCL25, CCL3L3, CD24, CD300LG, CHKA-DT, CHMP4C, CHRNB3, CLDN3, CLDN8, CLEC4M, CLRN1, CT69, CXCL14, DDTP1, DLX6, DMRT1, DNAJC5G, EDAR, ELANE, EPPIN,
ESRP1, FAM133EP, FETUB, FEZF1-AS1, FGB, FOXA3, FOXJ1, FRMPD3, FSTL4, GABRP, GATD3, GBA3, GDNF, GJB1, GKN1, GLI1, GLRA1, GLYATL2, GPR166P, GRM8, GUCY2F, HBG1, HLA-V, HMGCS2, HNF1B,
HSD17B2, HSFX2, IDO2, IGFL3, IGFN1, IHH, IL12A-AS1, IL40, ILDR1, IRGC, KCNF1, KCNJ4, KCNK13, KDF1, KIR3DX1, KLC3, KLK3, KLKP1, KLRC2, KRT18P17, KRT18P34, KRT32, LCN8, LHFPL3, LINC00443,
LINC00619, LINC00636, LINC00922, LINC00943, LINC00958, LINC01010, LINC01305, LINC01317, LINC01446, LINC01478, LINC01502, LINC01508, LINC01541, LINC01630, LINC01704, LINC02458, LINC02532, LKAAEAR1, LOC100132874, LOC100287148, LOC101927189, LOC101928517, LOC101929586, LOC102724560, LOC105372316,
LOC107985433, LOC285626, LOC403312, LOC442087, LOC643342, LRRC15, LRRC26, LRRC52-AS1, LRRC74B, LYPD2, MARCHF4, MFSD2A, MINDY4B, MIR202HG, MMP26, MORC1, MRGPRX2, MS4A8, MSLNL, MT1H, MTND4LP13, MUC13, MUC15, MXRA5Y, MYOCOS,
NAPSB, NETO1, NEU4, NLRP2, NMUR2, NRG3, NRSN1, OR13J1, OR7D2, OR7E100P, OTC, OVOL2, PAEP, PART1, PAX2, PCAT2, PCDH8, PCP2, PGA3, PGBD5, PIRT, PKD1P5, PKHD1L1, PLCE1-AS2, PLEKHG7,
PPM1K-DT, PRAME, PRLHR, PRM1, PRO1804, PRR15L, PWP2, RASGRF2-AS1, RASL10A, RBP3, RD3, RMST, RN7SKP161, RN7SL399P, RNPC3P1, RNU4-24P, RORC, RPL18P12, RPL21P21, RPL21P83, RPL23AP67, RPL31P12, RPL7P29, RPS10P8, RPS15AP36,
RRN3P4, RRS1-DT, RUMY3, SACK1C, SCGB1D2, SCGB1D4, SCGB2A1, SH3PXD2A-AS1, SHISA6, SHISAL2A, SIGLEC14, SLC22A6, SLC24A2, SLC28A2, SLC34A2, SLC6A3, SLC9A4, SLCO1B7, SMIM31, SMPDL3B, SNORA22B, SNORD46, SPACA4, SPATC1, SPINK2,
SSTR5, SULT1E1, SYT14, TBC1D3G, TCN1, TEX35, TFF1, TMEM215, TMPRSS12, TNP1, TPRG1LP1, TPTE, TRH, TTLL2, TUBA3E, UCA1, UGT2B7, UMODL1, UNC5A, UROC1, USP41P, VDAC1P11, WDR72, ZCCHC12, ZNF890P
